Gene class: Kinase
Species: Homo sapiens
Database: Human Protein Atlas

Genes (627):
AAK1, ABL1, ABL2, ACVR1, ACVR1B, ACVR1C, ACVR2A, ACVR2B, ACVRL1, ADCK1, ADCK2, ADCK5, ADK, ADPGK, AGK, AK1, AK2, AK3, AK4, AK5, AK6, AK7, AK8, AK9, AKT1,
AKT2, AKT3, ALDH18A1, ALK, ALPK1, ALPK2, ALPK3, AMHR2, ANKK1, ARAF, ATM, ATR, AURKA, AURKB, AURKC, AXL, BAZ1B, BCKDK, BCR, BLK, BMP2K, BMPR1A, BMPR1B, BMPR2, BMX,
BRAF, BRSK1, BRSK2, BTK, BUB1, BUB1B, CAMK1, CAMK1D, CAMK1G, CAMK2A, CAMK2B, CAMK2D, CAMK2G, CAMK4, CAMKK1, CAMKK2, CASK, CDC42BPA, CDC42BPB, CDC42BPG, CDC7, CDK1, CDK10, CDK11A, CDK11B,
CDK12, CDK13, CDK14, CDK15, CDK16, CDK17, CDK18, CDK19, CDK2, CDK20, CDK3, CDK4, CDK5, CDK6, CDK7, CDK8, CDK9, CDKL1, CDKL2, CDKL3, CDKL4, CDKL5, CERK, CHEK1, CHEK2,
CHKA, CHKB, CHUK, CIITA, CILK1, CIT, CKB, CKM, CKMT1A, CKMT1B, CKMT2, CLK1, CLK2, CLK3, CLK4, CLP1, CMPK1, CMPK2, COASY, COQ8A, COQ8B, CSF1R, CSK, CSNK1A1, CSNK1A1L,
CSNK1D, CSNK1E, CSNK1G1, CSNK1G2, CSNK1G3, CSNK2A1, CSNK2A2, CSNK2A3, DAPK1, DAPK2, DAPK3, DCAF1, DCK, DCLK1, DCLK2, DCLK3, DDR1, DDR2, DGKA, DGKB, DGKD, DGKE, DGKG, DGKH, DGKI,
DGKK, DGKQ, DGKZ, DGUOK, DMPK, DOLK, DSTYK, DTYMK, DYRK1A, DYRK1B, DYRK2, DYRK3, DYRK4, EEF2K, EGFR, EIF2AK1, EIF2AK2, EIF2AK3, EIF2AK4, EPHA1, EPHA10, EPHA2, EPHA3, EPHA4, EPHA5,
EPHA6, EPHA7, EPHA8, EPHB1, EPHB2, EPHB3, EPHB4, ERBB2, ERBB3, ERBB4, ERN1, ERN2, ETNK1, ETNK2, FAM20B, FAM20C, FASTK, FCSK, FER, FES, FGFR1, FGFR2, FGFR3, FGFR4, FGGY,
FGR, FLT1, FLT3, FLT4, FN3K, FN3KRP, FRK, FYN, GAK, GALK1, GALK2, GCK, GK, GK2, GK3, GK5, GLYCTK, GNE, GRK1, GRK2, GRK3, GRK4, GRK5, GRK6, GRK7,
GSK3A, GSK3B, GUK1, HASPIN, HCK, HIPK1, HIPK2, HIPK3, HIPK4, HK1, HK2, HK3, HKDC1, HUNK, HYKK, IDNK, IGF1R, IKBKB, IKBKE, INSR, INSRR, IP6K1, IP6K2, IP6K3, IPMK,
IPPK, IRAK1, IRAK4, ITK, ITPK1, ITPKA, ITPKB, ITPKC, JAK1, JAK2, JAK3, KALRN, KDR, KHK, KIT, KSR1, KSR2, LATS1, LATS2, LCK, LIMK1, LIMK2, LMTK1, LMTK2, LMTK3,
LRGUK, LRRK1, LRRK2, LTK, LYN, MAK, MAP2K1, MAP2K2, MAP2K3, MAP2K4, MAP2K5, MAP2K6, MAP2K7, MAP3K1, MAP3K10, MAP3K11, MAP3K12, MAP3K13, MAP3K14, MAP3K15, MAP3K19, MAP3K2, MAP3K20, MAP3K21, MAP3K3,
MAP3K4, MAP3K5, MAP3K6, MAP3K7, MAP3K8, MAP3K9, MAP4K1, MAP4K2, MAP4K3, MAP4K4, MAP4K5, MAPK1, MAPK10, MAPK11, MAPK12, MAPK13, MAPK14, MAPK15, MAPK3, MAPK4, MAPK6, MAPK7, MAPK8, MAPK9, MAPKAPK2,
MAPKAPK3, MAPKAPK5, MARK1, MARK2, MARK3, MARK4, MAST1, MAST2, MAST3, MAST4, MASTL, MATK, MELK, MERTK, MET, MINK1, MKNK1, MKNK2, MOK, MOS, MST1R, MTOR, MUSK, MVK, MYLK,
MYLK2, MYLK3, MYLK4, MYO3A, MYO3B, NADK, NADK2, NAGK, NEK1, NEK10, NEK11, NEK2, NEK3, NEK4, NEK5, NEK6, NEK7, NEK8, NEK9, NIM1K, NLK, NME1, NME2, NME3, NME4,
NME6, NME7, NMRK1, NMRK2, NOL9, NRK, NTRK1, NTRK2, NTRK3, NUAK1, NUAK2, OBSCN, OXSR1, PAK1, PAK2, PAK3, PAK4, PAK5, PAK6, PANK1, PANK2, PANK3, PAPSS1, PAPSS2, PASK,
PBK, PCK1, PDGFRA, PDGFRB, PDIK1L, PDK1, PDK2, PDK3, PDK4, PDPK1, PDXK, PFKFB1, PFKFB2, PFKFB3, PFKFB4, PFKL, PFKM, PFKP, PGK1, PGK2, PHKG1, PHKG2, PI4K2A, PI4K2B, PI4KA,
PI4KB, PIK3C2A, PIK3C2B, PIK3C2G, PIK3C3, PIK3CA, PIK3CB, PIK3CD, PIK3CG, PIK3R4, PIKFYVE, PIM1, PIM2, PIM3, PINK1, PIP4K2A, PIP4K2B, PIP4K2C, PIP5K1A, PIP5K1B, PIP5K1C, PIP5KL1, PKDCC, PKLR, PKM,
PKMYT1, PKN1, PKN2, PKN3, PLK1, PLK2, PLK3, PLK4, PMVK, PNCK, PNKP, POMK, PPIP5K1, PPIP5K2, PRKAA1, PRKAA2, PRKACA, PRKACB, PRKACG, PRKCA, PRKCB, PRKCD, PRKCE, PRKCG, PRKCH,
PRKCI, PRKCQ, PRKCZ, PRKD1, PRKD2, PRKD3, PRKDC, PRKG1, PRKG2, PRKX, PRP4K, PRPS1, PRPS1L1, PRPS2, PSKH1, PSKH2, PSTK, PTK2, PTK2B, PTK6, RAF1, RBKS, RET, RFK, RIOK1,
RIOK2, RIOK3, RIPK1, RIPK2, RIPK3, RIPK4, ROCK1, ROCK2, ROR1, ROR2, ROS1, RPS6KA1, RPS6KA2, RPS6KA3, RPS6KA4, RPS6KA5, RPS6KA6, RPS6KB1, RPS6KB2, RPS6KC1, RPS6KL1, RYK, SBK1, SBK2, SBK3,
SEPHS1, SEPHS2, SGK1, SGK2, SGK3, SGMS1, SGMS2, SHPK, SIK1, SIK2, SIK3, SLK, SMG1, SNRK, SPEG, SPHK1, SPHK2, SRC, SRMS, SRPK1, SRPK2, SRPK3, STK10, STK11, STK16,
STK17A, STK17B, STK24, STK25, STK26, STK3, STK31, STK32A, STK32B, STK32C, STK33, STK35, STK36, STK38, STK38L, STK39, STK4, STK40, STYK1, SYK, TAF1, TAOK1, TAOK2, TAOK3, TBK1,
TEC, TEK, TESK1, TESK2, TGFBR1, TGFBR2, TIE1, TK1, TK2, TKFC, TLK1, TLK2, TNIK, TNK1, TNK2, TNNI3K, TP53RK, TPK1, TRIO, TRPM6, TRPM7, TSSK1B, TSSK2, TSSK3, TSSK4,
TSSK6, TTBK1, TTBK2, TTK, TTN, TXK, TYK2, TYRO3, UCK1, UCK2, UCKL1, UHMK1, ULK1, ULK2, ULK3, ULK4, VRK1, VRK2, WEE1, WEE2, WNK1, WNK2, WNK3, WNK4, XYLB,
YES1, ZAP70
